cellular response to methionine
Homo sapiens, Gene Ontology annotations

Any process that results in a change in state or activity of a cell (in terms of movement, secretion, enzyme production, gene expression, etc.) as a result of a methionine stimulus.

Identifier: GO:0061431
Parent terms: is a cellular response to nutrient; is a cellular response to amino acid stimulus; is a cellular response to nitrogen compound; is a cellular response to oxygen-containing compound; is a response to methionine
Aspect: biological process
Evidence codes: IDA direct assay; IEA electronic annotation; ISS sequence or structural similarity

Genes annotated directly (5):
- MAT2A (methionine adenosyltransferase 2A): involved in, IDA PMID:38006878
- MTOR (mechanistic target of rapamycin kinase): involved in, IDA PMID:38006878
- NFE2L2 (NFE2 like bZIP transcription factor 2): involved in, IEA
- PRMT1 (protein arginine methyltransferase 1): involved in, IDA (part of positive regulation of TORC1 signaling) PMID:38006878; ISS
- SAMTOR (S-adenosylmethionine sensor upstream of mTORC1): involved in, IDA PMID:29123071; IDA PMID:35776786
